Terpenoid backbone biosynthesis
Saccharomyces cerevisiae, YeastEnrichr library KEGG 2019

Set type: genes taking part in a curated pathway

Genes (19):
- BTS1 (farnesyltranstransferase)
- COQ1 (trans-hexaprenyltranstransferase)
- ERG10 (acetyl-CoA C-acetyltransferase)
- ERG12 (mevalonate kinase)
- ERG13 (hydroxymethylglutaryl-CoA synthase)
- ERG20 (bifunctional (2E,6E)-farnesyl diphosphate synthase/dimethylallyltranstransferase)
- ERG8 (phosphomevalonate kinase)
- HMG1 (hydroxymethylglutaryl-CoA reductase (NADPH) HMG1)
- HMG2 (hydroxymethylglutaryl-CoA reductase (NADPH) HMG2)
- IDI1 (isopentenyl-diphosphate delta-isomerase IDI1)
- MVD1 (diphosphomevalonate decarboxylase MVD1)
- NUS1 (ditrans,polycis-polyprenyl diphosphate synthase)
- RAM1 (protein farnesyltransferase)
- RAM2 (bifunctional protein farnesyltransferase/protein geranylgeranyltransferase)
- RCE1 (CAAX prenyl protease)
- RER2 (ditrans,polycis-polyprenyl diphosphate synthase)
- SRT1 (ditrans,polycis-polyprenyl diphosphate synthase)
- STE14 (protein-S-isoprenylcysteine carboxyl O-methyltransferase)
- STE24 (zinc metalloprotease)
